Organism: Homo sapiens
Source: Harmonizome dataset PFOCR Pathway Figure Associations 2024
Set type: pathway
Association: protein-pathway associations extracted from figures in published literature
Measurement: association by literature curation

Genes (7):
DES ECD NFKB1 NOS3 NPHS1 RAMP2 TIMP2

Gene list: PMC2844310__F3
Relationship of NFKB to genes identified as "linearly" changing with age on the basis of cocitation analysis (Genomatix BibliosphereTM) is shown as a Bibliosphere image (Pathway Figure Optical Character Recognition, )
Study: PMC2844310
Link: https://pfocr.wikipathways.org/figures/PMC2844310__F3.html
